L-threonine transmembrane transporter activity
Sus scrofa, Gene Ontology annotations

Enables the transfer of L-threonine from one side of a membrane to the other. L-threonine is (2R*,3S*)-2-amino-3-hydroxybutanoic acid.

Identifier: GO:0015195
Parent terms: is a neutral L-amino acid transmembrane transporter activity; is a L-amino acid transmembrane transporter activity
Aspect: molecular function
Evidence codes: IBA biological aspect of ancestor; IEA electronic annotation

Genes annotated directly (1):
- SLC1A4 (solute carrier family 1 member 4): enables, IBA; IEA
